Gene list: PEF1-AS1
Species: Homo sapiens
Database: Enrichr library lncHUB lncRNA Co-Expression
Set type: genes whose expression correlates most with the named gene across public RNA-seq samples
Resource: https://amp.pharm.mssm.edu/lnchub/

Genes (100):
- C1QTNF6 (C1q and TNF related 6)
- DAPK3 (death associated protein kinase 3)
- COL5A2 (collagen type V alpha 2 chain)
- HIC1 (HIC ZBTB transcriptional repressor 1)
- COL5A1 (collagen type V alpha 1 chain)
- CAPZB (capping actin protein of muscle Z-line subunit beta)
- MXRA5 (matrix remodeling associated 5)
- TGFB3 (transforming growth factor beta 3)
- PODNL1 (podocan like 1)
- COL12A1 (collagen type XII alpha 1 chain)
- CD276 (CD276 molecule)
- CERCAM (cerebral endothelial cell adhesion molecule)
- PCOLCE (procollagen C-endopeptidase enhancer)
- CKAP4 (cytoskeleton associated protein 4)
- FAP (fibroblast activation protein alpha)
- CILP2 (cartilage intermediate layer protein 2)
- SPINK4 (serine peptidase inhibitor Kazal type 4)
- BMP1 (bone morphogenetic protein 1)
- TWIST1 (twist family bHLH transcription factor 1)
- MXRA8 (matrix remodeling associated 8)
- LMNA (lamin A/C)
- GAS1 (growth arrest specific 1)
- MMP14 (matrix metallopeptidase 14)
- RCN3 (reticulocalbin 3)
- SERPINH1 (serpin family H member 1)
- PHETA2 (PH domain containing endocytic trafficking adaptor 2)
- OLFML2B (olfactomedin like 2B)
- ZNF469 (zinc finger protein 469)
- BGN (biglycan)
- CDH11 (cadherin 11)
- COL1A1 (collagen type I alpha 1 chain)
- MRC2 (mannose receptor C-type 2)
- HSPA12B (heat shock protein family A (Hsp70) member 12B)
- TWIST2 (twist family bHLH transcription factor 2)
- P3H3 (prolyl 3-hydroxylase 3)
- ADAMTS14 (ADAM metallopeptidase with thrombospondin type 1 motif 14)
- CCN4 (cellular communication network factor 4)
- FHL3 (four and a half LIM domains 3)
- TIMP2 (TIMP metallopeptidase inhibitor 2)
- EMILIN1 (elastin microfibril interfacer 1)
- SHOX2 (SHOX homeobox 2)
- GLT8D2 (glycosyltransferase 8 domain containing 2)
- RBFOX2 (RNA binding fox-1 homolog 2)
- MAP7D1 (MAP7 domain containing 1)
- COL6A1 (collagen type VI alpha 1 chain)
- SH3PXD2A (SH3 and PX domains 2A)
- LRRC15 (leucine rich repeat containing 15)
- ANTXR1 (ANTXR cell adhesion molecule 1)
- COPZ2 (coat protein complex I subunit zeta 2)
- COL5A3 (collagen type V alpha 3 chain)
- SPHK1 (sphingosine kinase 1)
- COL1A2 (collagen type I alpha 2 chain)
- CMTM3 (CKLF like MARVEL transmembrane domain containing 3)
- COL8A2 (collagen type VIII alpha 2 chain)
- OLFML3 (olfactomedin like 3)
- MMP2 (matrix metallopeptidase 2)
- LOXL1 (lysyl oxidase like 1)
- PDGFRB (platelet derived growth factor receptor beta)
- CD248 (CD248 molecule)
- COL3A1 (collagen type III alpha 1 chain)
- SH3PXD2B (SH3 and PX domains 2B)
- GPX8 (glutathione peroxidase 8 (putative))
- HHIPL1 (HHIP like 1)
- GXYLT2 (glucoside xylosyltransferase 2)
- TSHZ3 (teashirt zinc finger homeobox 3)
- MAFB (MAF bZIP transcription factor B)
- HTRA1 (HtrA serine peptidase 1)
- COL6A2 (collagen type VI alpha 2 chain)
- P3H1 (prolyl 3-hydroxylase 1)
- COL16A1 (collagen type XVI alpha 1 chain)
- FKBP7 (FKBP prolyl isomerase 7)
- DCHS1 (dachsous cadherin-related 1)
- AZIN2 (antizyme inhibitor 2)
- ASPN (asporin)
- ANGPTL2 (angiopoietin like 2)
- COL6A3 (collagen type VI alpha 3 chain)
- FLRT2 (fibronectin leucine rich transmembrane protein 2)
- SNAI2 (snail family transcriptional repressor 2)
- LRRC17 (leucine rich repeat containing 17)
- SCARF2 (scavenger receptor class F member 2)
- C1QTNF2 (C1q and TNF related 2)
- CHSY3 (chondroitin sulfate synthase 3)
- SPARC (secreted protein acidic and cysteine rich)
- CTHRC1 (collagen triple helix repeat containing 1)
- ADAM12 (ADAM metallopeptidase domain 12)
- LGALS1 (galectin 1)
- ISLR (immunoglobulin superfamily containing leucine rich repeat)
- TMEM119 (transmembrane protein 119)
- ITGA11 (integrin subunit alpha 11)
- MARVELD1 (MARVEL domain containing 1)
- ADAMTS2 (ADAM metallopeptidase with thrombospondin type 1 motif 2)
- PRRX1 (paired related homeobox 1)
- ADAMTS12 (ADAM metallopeptidase with thrombospondin type 1 motif 12)
- OPN1SW (opsin 1, short wave sensitive)
- THBS2 (thrombospondin 2)
- CNPY4 (canopy FGF signaling regulator 4)
- P4HA3 (prolyl 4-hydroxylase subunit alpha 3)
- MFAP2 (microfibril associated protein 2)
- POSTN (periostin)
- AEBP1 (AE binding protein 1)
